Organism: Danio rerio
Source: Alliance of Genome Resources disease annotations
Evidence codes: IEA electronic annotation

Associated genes (2):
- septin9a (septin 9a): implicated via orthology, IEA based on SEPTIN9 (Hsa)
- septin9b (septin 9b): implicated via orthology, IEA based on SEPTIN9 (Hsa)

Disease: brachial plexus neuritis
A brachial plexus neuropathy that affects the chest, shoulder, arm and hand.
Identifier: DOID:3689
Synonyms: amyotrophic neuralgia; amyotrophic neuralgias; Brachial Neuralgia; brachial neuralgias; Brachial Neuritis; Cervico Brachial Neuralgia
Parent terms: is a neuritis; is a syndrome; is a brachial plexus neuropathy
